Organism: Candida albicans SC5314
Source: Candida Genome Database phenotype annotations

Genes whose perturbation gives this phenotype (18):
- PPR11: null, homozygous diploid, classical genetics, severely impeded for growth on glycerol as a nonfermentable carbon source PMID:39073444
- ADR1 (DNA-binding transcription factor): null, homozygous diploid, classical genetics, cannot grow on citrate PMID:41440714
- CTF1 (Ctf1p): null, homozygous diploid, classical genetics, cannot grow on linoleic acid and restricted on olive oil PMID:37791798
- ZCF24 (Zcf24p): null, homozygous diploid, classical genetics, unable to grow on lactate as carbon source PMID:36545847
- CSR1 (Csr1p): null, homozygous diploid, classical genetics, mutant unable to grow on lactate or succinate as carbon source PMID:36545847
- AEP3: null, homozygous diploid, classical genetics, severely impeded for growth on glycerol as a nonfermentable carbon source PMID:39073444
- CYB2 (Cyb2p): null, homozygous diploid, classical genetics, unable to grow on lactate as carbon source PMID:36545847
- GDB1 (bifunctional 4-alpha-glucanotransferase/amylo-alpha-1,6-glucosidase): null, homozygous diploid, classical genetics, mutant cannot utilize glycogen PMID:36840583
- GSY1 (glycogen (starch) synthase): null, homozygous diploid, classical genetics, decreased glycogen accumulation PMID:39315809
- PPR7: null, homozygous diploid, classical genetics, severely impeded for growth on glycerol as a nonfermentable carbon source PMID:39073444
- PPR4: null, homozygous diploid, classical genetics, severely impeded for growth on glycerol as a nonfermentable carbon source PMID:39073444
- FBP1 (fructose 1,6-bisphosphate 1-phosphatase): null, homozygous diploid, classical genetics, unable to utilize non-fermentable carbon-sources PMID:12702281
- QCR8 (ubiquinol--cytochrome-c reductase subunit 8): null, homozygous diploid, classical genetics, severely compromised for growth on non-fermentable carbon sources of ethanol and acetate, moderately PMID:41358723
- PPR13: null, homozygous diploid, classical genetics, severely impeded for growth on glycerol as a nonfermentable carbon source PMID:39073444
- HGT17 (Hgt17p): null, homozygous diploid, classical genetics, cannot grow on citrate PMID:41440714
- CAALFM_C101140CA (uncharacterized protein): reduction of function, homozygous diploid, classical genetics, fails to complement the null for glycogen accumulation PMID:39315809; null, homozygous diploid, classical genetics, decreased glycogen accumulation PMID:39315809
- GPH1 (glycogen phosphorylase): null, homozygous diploid, classical genetics, mutant cannot utilize glycogen PMID:36840583
- STP2 (Stp2p): null, homozygous diploid, classical genetics, grows poorly on glucose-free, amino acid-rich SC medium PMID:41060011

Further genes annotated to more specific terms (41):
- SSY1 (Ssy1p)
- ICL1 (isocitrate lyase 1)
- CTN1 (carnitine O-acetyltransferase)
- MDH1 (malate dehydrogenase)
- RTG3 (Rtg3p)
- VPS4 (AAA family ATPase)
- EHD3 (mitochondrial 37S ribosomal protein mS47)
- HGT4 (glucose sensor)
- PUT3 (Put3p)
- JEN1 (Jen1p)
- CAALFM_CR04880WA (threonine aldolase)
- RON1
- FOX3 (Fox3p)
- WOR1 (transcription factor WOR1)
- ACH1 (acetyl-CoA hydrolase)
- FOX2 (bifunctional hydroxyacyl-CoA dehydrogenase/enoyl-CoA hydratase)
- ALK8 (Alk8p)
- NGT1 (Ngt1p)
- PCK1 (phosphoenolpyruvate carboxykinase)
- NGS1 (Ngs1p)
- JEN2 (Jen2p)
- NTH1 (alpha,alpha-trehalase NTH1)
- SNF6
- NUO2 (Nuo2p)
- KRE9 (Kre9p)
- HGT10 (glucose-inactivated glycerol proton symporter)
- CAT2 (carnitine O-acetyltransferase)
- AHR1 (Zn(II)2Cys6 transcription factor AHR1)
- TFP1 (H(+)-transporting V1 sector ATPase subunit A)
- SSY5 (Ssy5p)
- PTR3 (Ptr3p)
- RTG1 (Rtg1p)
- HXK1 (hexokinase 1)
- PEX5 (Pex5p)
- HPD1 (Hpd1p)
- NUO1 (Nuo1p)
- NAG3 (Nag3p)
- HXK2 (hexokinase 2)
- SAK1
- POT1 (acetyl-CoA C-acyltransferase)
- GRR1 (SCF ubiquitin ligase complex subunit)

Phenotype: utilization of carbon source: decreased
The ability to utilize the specified compound as a carbon source.
Child terms with annotated genes: utilization of carbon source: decreased (acetic acid) (4); utilization of carbon source: decreased (citric acid) (3); utilization of carbon source: decreased (ethanol) (6); utilization of carbon source: decreased (proteinogenic amino acid) (4); utilization of carbon source: decreased (propionate) (2); utilization of carbon source: decreased (nonfermentable carbon sources) (2); utilization of carbon source: decreased (proline) (1); utilization of carbon source: decreased (galactose) (4); utilization of carbon source: decreased (citrate(1-)) (1); utilization of carbon source: decreased (glycerol) (8); utilization of carbon source: decreased (acetate) (1); utilization of carbon source: decreased (GlcNAc) (3); utilization of carbon source: decreased (oleic acid) (4); utilization of carbon source: decreased (fatty acid) (4); utilization of carbon source: decreased (N-acetylglucosamine) (4); utilization of carbon source: decreased (sucrose) (1); utilization of carbon source: decreased (maltose) (2); utilization of carbon source: decreased (fructose) (3); utilization of carbon source: decreased (mannose) (3); utilization of carbon source: decreased (glucitol) (1); utilization of carbon source: decreased (D-glucose) (2); utilization of carbon source: decreased (casamino acids) (1); utilization of carbon source: decreased (pyruvic acid) (1); utilization of carbon source: decreased (lactic acid) (1); utilization of carbon source: decreased (sodium citrate) (4); utilization of carbon source: decreased (succinic acid) (1); utilization of carbon source: decreased (malic acid) (1); utilization of carbon source: decreased (oleate) (1); utilization of carbon source: decreased (lactate) (1); utilization of carbon source: decreased (polysorbate 80) (1); utilization of carbon source: decreased (trehalose) (1); utilization of carbon source: decreased (glucose) (1); utilization of carbon source: decreased (alkanes) (1)
